SP140 (SP140 nuclear body protein)
Homo sapiens, ChEA3 tissue library, osteoblast

Content: genes co-expressed with the factor in samples of this tissue

Co-expressed genes (300):
EGFL7, OCIAD2, HSD17B14, GGH, CXCL11, TMEM38A, MRPL44, RFPL4A, IL1B, PTRH2, CHMP5, ERC2, TUSC2, MED31, MDH1, H4C9, COX14, HSBP1, FGF12, MRPS23, PDRG1, FAM241B, UQCRFS1, TEN1, PDE6D,
YAE1, TTC1, CDKN2A, H2BC12, BID, AC241585.1, UQCR10, NEDD8, NDUFV2, UQCRQ, TRAPPC2L, RPL13AP20, ATOX1, ATP5MC1, TMEM14C, RNF181, POP4, MRPL52, NBEAP1, DNPH1, NAXE, BEX1, IFI27, ENHO, SLAMF7,
RP11-241F15.7, COPS9, COA3, ZMAT5, COX5B, NFU1, TBCA, GEMIN7, DMAC1, FAHD2A, ATP5PD, PSMB3, NDUFA13, IFI27L1, RP11-345J4.5, MRPL22, MRPL14, COMMD9, CCL3, RGS10, TIMM8B, DPY30, PSME2, SNRPD2, ZNHIT1,
FUNDC1, SF3B5, SURF1, COX6A1, SARNP, PTPMT1, COX4I1, EXOSC4, DHRS7B, TMEM256, RPL35A, DCXR, POLR2F, APIP, ATP5MF, COQ6, UBL5, SDHB, NDUFB10, HAUS1, PCBD1, PFDN5, ELOB, DEFA1, SPATA24,
NUDT2, MRPL21, ATP5MG, AC245100.1, UBE2E1, ISG15, DGUOK, KRT78, MPP4, MALSU1, ATP5MC3, OVCA2, PSMA2, SLC50A1, PSMD10, ECSCR, NDUFA8, STX8, RPA3, EXOSC7, RAB5IF, SUPT4H1, COX8A, UBTD1, PARL,
BEX2, PSPHP1, BAD, NAA38, GAMT, MIEN1, NDUFA2, UQCC2, RPS18, BOLA2, LYSET, SDHAF2, SNAPIN, CUTA, NDUFA3, CPA3, PSMA5, CKS2, MRPL28, COX5A, ZNHIT3, NSMCE2, MRPS12, SRP14, ORMDL2,
PNKD, NDUFB7, OR10Y1P, HYAL3, GSTP1, CNFN, PSMA6, CSF2, C19orf53, MRPL54, RPL29, MRPL27, PQBP1, PRDX3, RPP25L, NDUFB9, NDUFB11, APOC1, RPS29, MRPS11, PIN1, PHPT1, PSMB1, LAMTOR5, COX7A2L,
ZFAND6, TMEM14B, PAIP2, FAM229B, SURF2, TMEM141, HSD17B7, STRA13, MRPL11, DDT, NDUFS3, SMIM26, NDUFAB1, LAMTOR4, UQCRH, COA4, DGCR6L, XTBD1, TOMM5, UXT, UQCC5, PPP1R7, NDUFS8, PHF5A, HIGD2A,
DEFT1P, GPR87, RPS10, ZNF593, COX7A2, GON7, MRPL46, NUDT5, SPA17, PFDN4, NTPCR, RNASEH2C, CFAP20, RANGRF, NDUFB4, B9D1, CH17-472G23.2, AC010970.2, GADD45GIP1, COMMD5, SCAND1, CIAO2A, PTTG1, BCL2A1, HSCB,
MRPL36, SNRPG, BPNT1, ELP4, LDHB, HINT1, RPL24, TOMM6, ASRGL1, COX7B, MRPL12, NDUFA11, HAGH, RPL9, MYL6B, ATP6V0B, CHCHD2, ISOC2, ELP5, MRPL43, DCTN3, TFPT, RNF25, NDUFAF3, RNF5,
NDUFB5, POLE4, NTHL1, PSMB6, MRPS15, CWC15, TSFM, CKLF, ERH, RPS21, RPP30, HINT2, MRPS7, MRPL33, ECHS1, COMMD4, TRIAP1, PI3, ROMO1, TSEN34, IFI27L2, ETV7, RPL26L1, RXRG, MACROD1,
CCL3L3, EXOSC1, TRMT112, SNRPC, PGP, PPIH, AURKAIP1, GSTO1, VNN2, TMEM126B, PLAAT4, ISG20, MRPS21, MAIP1, DPM3, SOD1, MRPS24, TIGAR, RNF7, TMEM160, UFD1, SDHAF4, MEA1, THYN1, MRPL16
